# Fam96a

Organism: Mus musculus
Source: miEAA, miRTarBase mature

microRNAs (14):
mmu-miR-1195, mmu-miR-1199-5p, mmu-miR-1896, mmu-miR-1898, mmu-miR-1912-3p, mmu-miR-3064-3p, mmu-miR-3089-5p, mmu-miR-3109-3p, mmu-miR-363-5p, mmu-miR-421-3p, mmu-miR-505-3p, mmu-miR-665-3p, mmu-miR-703, mmu-miR-706
